GO term: GDP-D-glucose phosphorylase activity
Species: Gallus gallus
Database: Gene Ontology annotations
Description: Catalysis of the reaction: GDP-alpha-D-glucose + phosphate = alpha-D-glucose-1-phosphate + GDP.
Identifier: GO:0080048
Synonyms: GDP:glucose-1-phosphate guanyltransferase activity; glucose-1-phosphate guanylyltransferase (GDP) activity
Parent terms: is a guanylyltransferase activity
Aspect: molecular function
Evidence codes: IBA biological aspect of ancestor; IEA electronic annotation

Genes annotated directly (1):
- A0A8V0WZD0: enables, IEA; IBA
